protein depolymerization (GO:0051261)
Caenorhabditis elegans, WormEnrichr library Coexpression Predicted GO Biological Process 2018

Set type: genes predicted for the term from their co-expression with genes already linked to it

Genes (183):
abi-1, acly-2, aka-1, apx-1, ari-2, atx-3, C01F1.6, C04B4.2, ccz-1, cdc-25.1, cdc-42, cdc-48.1, cdk-2, ced-2, ced-3, ces-1, cgh-1, chin-1, chl-1, cit-1.1, clk-2, cpar-1, cpb-3, cpg-1, cpg-2,
crml-1, csk-1, cyb-2.1, cyb-2.2, cye-1, cyld-1, cyp-31A2, dab-1, daf-18, daf-19, dagl-2, daz-1, ebp-2, efa-6, egg-4, egg-5, egl-27, ehbp-1, eif-2A, eipr-1, elli-1, F26F2.7, fcho-1, fem-2, fsn-1,
gex-3, gfat-1, gfat-2, gla-3, gld-1, gld-3, gld-4, glp-1, gon-14, gpd-1, gpd-4, gtf-2E1, gtf-2H3, hmg-12, hmp-2, hop-1, hrde-1, hrpk-1, hxk-1, icp-1, ifet-1, ikke-1, ima-1, ima-2, inx-22,
jmjd-2, K12D12.5, kca-1, kin-4, lat-1, let-711, let-99, lin-23, lin-36, lin-41, lst-4, M04F3.5, marc-3, mbk-2, meg-1, meg-2, meg-4, mel-11, mes-1, mex-1, mex-5, mex-6, mre-11, mrp-4, mrp-7,
mtm-6, mtm-9, nfx-1, nhr-23, nish-1, noca-1, nos-1, nos-3, npp-14, npp-7, npp-9, nprl-3, ntl-2.2, num-1, oma-2, ooc-3, orc-1, par-3, pgap-1, pie-1, pos-1, pqn-51, ptr-2, puf-3, puf-5,
puf-6, puf-8, pup-2, pygl-1, rab-11.1, rcor-1, rde-3, rga-3, rin-1, rme-2, rml-1, rnp-8, rpt-1, samp-1, sel-11, sel-5, sep-1, sip-1, skn-1, slfl-5, snpc-1.2, spe-39, spk-1, spn-4, sqv-1,
sqv-2, sqv-5, sqv-7, srdf-3, srgp-1, sup-17, T09F3.2, tbc-2, tbc-20, tbcd-1, tdc-1, tdpt-1, tol-1, tsen-54, uba-1, unc-3, unc-40, unc-71, usip-1, vab-1, vacl-14, wago-4, wdr-20, wee-1.3, wip-1,
xpa-1, Y57A10A.31, zif-1, zipt-11, zipt-7.1, zwl-1, zyg-11, zyg-9
